microRNA set: UBR3
Species: Homo sapiens
Database: miEAA, miRTarBase mature

microRNAs (33):
hsa-miR-424-5p, hsa-miR-26a-5p, hsa-miR-195-5p, hsa-miR-4666b, hsa-miR-103a-3p, hsa-miR-503-5p, hsa-miR-23b-3p, hsa-miR-4524b-5p, hsa-miR-15b-5p, hsa-miR-16-5p, hsa-miR-630, hsa-miR-3168, hsa-miR-497-5p, hsa-miR-297, hsa-miR-7849-3p, hsa-miR-107, hsa-miR-646, hsa-miR-4465, hsa-miR-136-5p, hsa-miR-374b-3p, hsa-miR-15a-5p, hsa-miR-26b-5p, hsa-miR-6838-5p, hsa-miR-21-5p, hsa-miR-1297,
hsa-miR-567, hsa-miR-1305, hsa-miR-3924, hsa-miR-5697, hsa-miR-148a-5p, hsa-miR-4272, hsa-miR-615-3p, hsa-miR-4524a-5p
